Disease: preretinal fibrosis
Species: Rattus norvegicus
Database: Rat Genome Database disease ontology annotations
Description: A membrane on the vitreal surface of the retina resulting from the proliferation of one or more of three retinal elements: (1) fibrous astrocytes; (2) fibrocytes; and (3) retinal pigment epithelial cells. Localized epiretinal membranes may occur at the posterior pole of the eye without clinical signs or may cause marked loss of vision as a result of covering, distorting, or detaching the fovea centralis. Epiretinal membranes may cause vascular leakage and secondary retinal edema. In younger individuals some membranes appear to be developmental in origin and occur in otherwise normal eyes. The majority occur in association with retinal holes, ocular concussions, retinal inflammation, or after ocular surgery. (Newell, Ophthalmology: Principles and Concepts, 7th ed, p291)
Identifier: DOID:2006
Synonyms: cellophane maculopathy; epiretinal membrane; ERM; macular puckering of retina; macular retinal puckering
Parent terms: is a degeneration of macula and posterior pole
Evidence codes: ISO sequence orthology

Genes annotated directly (3):
- Timp1 (TIMP metallopeptidase inhibitor 1): ISO PMID:11004090
- Timp3 (TIMP metallopeptidase inhibitor 3): ISO PMID:11004090
- Timp2 (TIMP metallopeptidase inhibitor 2): ISO PMID:11004090
